ZNF329 (zinc finger protein 329)
Homo sapiens, ChEA3 tissue library, ovary

Content: genes co-expressed with the factor in samples of this tissue

Co-expressed genes (300):
RP11-583F2.1, CALM2P3, MTND4P14, TEX13A, GTF2IP8, AC016561.1, RP11-629O19.1, RP11-589F4.2, RP11-618I10.2, RP3-407E4.4, RP11-286B5.1, RP11-360K13.2, MARK2P13, RP11-728L1.1, RP11-66N5.2, PRPF38AP2, HMGB1P1, CRYZP2, DPY19L1P1, FNTAP1, NFYAP1, CTD-3107M8.1, RP3-476K8.4, MS4A6E, EIF4A2P1,
TBCAP1, TMIGD2, RP11-621H8.2, MED28P7, RP11-536P16.5, AC002075.3, RP11-795F19.5, FARP2, CCL17, HMGB3P4, USP8, IQCF2, RP11-254B13.4, TRIM31, HRC, NRBF2P4, PRLHR, RP11-1134I14.2, IQSEC2, SLC47A1P1, ESRRAP1, MRRFP1, RP3-509I19.1, OR7E163P, EEF1DP7,
AC005102.1, CTD-2228K2.1, TCEA1P4, ENPP7P8, ZNF169, KRTAP5-1, LIAS, RP11-337A23.5, ZNF230, HNRNPA1P17, KCTD18, HNRNPUP1, TRPM4, CH17-39B16.5, STX6, OSTCP5, AC006033.22, RP3-406A7.5, LUZP2, RP11-214K3.5, RP11-792A8.1, SLC17A8, RP11-47F1.1, AC092641.2, MTCO3P21,
RNF222, ADGRD2, ZNF487, KRTAP5-11, HEPACAM2, IAPP, VWC2, NENFP1, CABYR, RP11-123K3.4, CTB-134H23.3, HTN3, THSD7A, PEX5, ANXA13, WDR27, GUSBP2, OSTCP6, RP11-74K11.1, RNF20, ACAD8, PLEKHG6, RAB40AL, HNRNPKP5, RP11-510I21.1,
TRIM60P19, TMEM234, DSC2, POGLUT2P1, PFN1P8, GYG2P1, KB-1980E6.2, AP3B2, CDRT15P5, BEAN1, HTR7P1, RP11-401E9.3, ZNF397, RP11-358L22.2, GAPDHP32, ETFB, PRSS55, RP11-317B17.4, AC068522.4, RP11-192M23.1, SLC35G5, MROH7, TVP23A, TMPRSS11BNL, OR51V1,
MAP7, RAC1P1, EXOC8, ACTN4P1, ZNF324B, CLK2P1, RRN3P3, ZNF726, DUSP19, ZNF80, POM121L4P, RP11-598D12.1, RP11-88E18.1, ALDH3A1, GPR78, RP11-723O4.6, OR5P2, LRRC37A, GRIK1, KRT17P4, RP11-219A15.1, OLFML2B, TTPAL, B3GNT6, COL28A1,
DDX18P5, LLNLF-187D8.1, ZACN, UNC45A, RP1-217P22.2, RP11-690G19.4, ZNF101P2, RP11-8H2.1, LRP8, ATXN2L, ATP8A2P3, ODAPH, UBE2Q2P16, GLB1L3, PLCD4, AC016549.1, DYDC2, RP11-709A23.2, RPL32P3, ZSCAN12, TBC1D3JP, GNGT1, RP11-82O19.2, TRIM15, ZG16,
ZSCAN26, RPS7P7, CNOT10, USP8P1, AC004158.1, ZNF549, CR1, RPL3P6, LEP, RP11-562I5.1, DRC1, RP11-366M4.11, ACOT1, TLCD3B, LRRC37A9P, RP11-216N14.7, AC108925.1, RP11-351I21.6, ACRV1, KCNIP2, SCN3A, AC017081.1, AC017081.3, LA16C-431H6.6, PRKAR1AP1,
SLC5A9, RPL7P14, KRTAP5-2, UBE2Q2P2, ADCY2, ZNF2, C2orf42, TCTN1, MARCKSL1P2, SH2D3A, USP30, SEC16B, MAGEC1, RP11-101O6.2, CLSTN3, ZNF321P, SOX30, VSX1, STKLD1, SUMO4, ZSCAN22, ACOXL, METTL22, CAPN8, FGF22,
F2RL3, TNFRSF11A, BTBD8, ZMAT5, TMEM236, KRT8P43, IGHV3-35, ZNF45, XXBAC-BPG32J3.22, PDCD6IPP2, ANGPTL8, ZNF766, CCR4, CD200R1L, ZNF274, AL049794.1, ZBTB8A, KPNA5, AC073333.1, SNTG1, EIF3FP1, AL136097.1, EXOC3L2, FTH1P12, ZNF26,
ZNF543, WHAMMP2, ZNF878, IDSP1, FTO, ZNF442, CLHC1, INMT, CTD-2522E6.4, ATOH1, RP11-673D15.9, APOBEC2, PLA2G4D, CLN5, FAM161B, ODF2L, NUMBL, SHOX, PLA2G4C, AC007679.4, AC016142.1, AC104981.1, AL133335.1, RP11-266L9.3, PIPSL,
AL590762.6, MPHOSPH9, SPATA31G1, TCP11L1, MTCO1P24, PKP1, TMEM65, RP11-15G8.1, CLDN14, CEP95, AC004813.1, KCTD6, KCTD16, CKAP2P1, AC005534.6, IL17RB, PPIP5K2, CCL16, ZNF175, ZNF765, BRI3BPP1, ZNF19, IL18R1, AC008810.1, AL135745.1
